Organism: Homo sapiens
Source: miEAA, GO Annotations indirect mature

microRNAs (73):
- hsa-miR-374b-5p
- hsa-miR-93-5p
- hsa-miR-335-5p
- hsa-miR-383-3p
- hsa-miR-18a-5p
- hsa-miR-6883-5p
- hsa-miR-3121-3p
- hsa-miR-6788-5p
- hsa-miR-6799-5p
- hsa-miR-6871-3p
- hsa-miR-6779-5p
- hsa-miR-29c-3p
- hsa-miR-21-5p
- hsa-miR-3689c
- hsa-miR-29b-3p
- hsa-miR-193b-3p
- hsa-miR-361-5p
- hsa-miR-422a
- hsa-miR-3122
- hsa-miR-590-5p
- hsa-miR-1273h-5p
- hsa-miR-5692c
- hsa-miR-4728-5p
- hsa-miR-3148
- hsa-miR-663a
- hsa-miR-374a-3p
- hsa-miR-4746-3p
- hsa-miR-106a-5p
- hsa-miR-17-5p
- hsa-miR-3913-5p
- hsa-miR-211-5p
- hsa-miR-149-3p
- hsa-miR-3689a-3p
- hsa-miR-29b-1-5p
- hsa-miR-15b-5p
- hsa-miR-574-3p
- hsa-miR-7-5p
- hsa-miR-5682
- hsa-miR-19b-3p
- hsa-miR-30c-2-3p
- hsa-miR-30b-3p
- hsa-miR-6513-5p
- hsa-miR-324-3p
- hsa-miR-873-5p
- hsa-miR-374a-5p
- hsa-miR-30c-1-3p
- hsa-miR-3689b-3p
- hsa-miR-675-5p
- hsa-miR-130a-3p
- hsa-miR-4635
- hsa-miR-24-3p
- hsa-miR-6780a-5p
- hsa-miR-633
- hsa-miR-6785-5p
- hsa-miR-122-5p
- hsa-miR-146a-5p
- hsa-miR-29a-3p
- hsa-miR-200b-5p
- hsa-miR-144-3p
- hsa-miR-450a-1-3p
- hsa-miR-369-3p
- hsa-miR-887-5p
- hsa-miR-744-5p
- hsa-miR-132-3p
- hsa-miR-7977
- hsa-miR-101-5p
- hsa-miR-488-3p
- hsa-miR-7106-5p
- hsa-miR-185-5p
- hsa-miR-5692b
- hsa-miR-200a-5p
- hsa-miR-34a-5p
- hsa-miR-4284

microRNA set: regulation of SMAD protein signal transduction (GO:0060390)
